TTK
Homo sapiens, miEAA, miRTarBase mature

microRNAs (7):
- hsa-miR-376a-5p
- hsa-miR-215-5p
- hsa-miR-524-5p
- hsa-miR-376a-3p
- hsa-miR-26b-5p
- hsa-miR-192-5p
- hsa-miR-26a-5p
